regulation of actin filament length
Homo sapiens, miEAA, miRPathDB GO Biological process mature

microRNAs (7):
- hsa-miR-1-3p
- hsa-miR-27a-3p
- hsa-miR-3074-3p
- hsa-miR-320c
- hsa-miR-331-3p
- hsa-miR-448
- hsa-miR-6881-5p
